Organism: Homo sapiens
Source: Enrichr library BioPlex 2017
Set type: proteins that physically interact with the named protein or belong to its complex
Resource: http://bioplex.hms.harvard.edu/

Genes (17):
- A1BG (alpha-1-B glycoprotein)
- AARSD1 (alanyl-tRNA synthetase domain containing 1)
- BTBD1 (BTB domain containing 1)
- BTBD9 (BTB domain containing 9)
- CCDC102B (coiled-coil domain containing 102B)
- CDK5R1 (cyclin dependent kinase 5 regulatory subunit 1)
- EMILIN1 (elastin microfibril interfacer 1)
- KCTD10 (potassium channel tetramerization domain containing 10)
- KLHL10 (kelch like family member 10)
- KLRG2 (killer cell lectin like receptor G2)
- MARCHF7 (membrane associated ring-CH-type finger 7)
- MID2 (midline 2)
- PSMC3 (proteasome 26S subunit, ATPase 3)
- TCAF1 (TRPM8 channel associated factor 1)
- TNFAIP1 (TNF alpha induced protein 1)
- USP47 (ubiquitin specific peptidase 47)
- YAF2 (YY1 associated factor 2)

Gene set: UBXN1
